# Noc1p-Noc2p complex

Organism: Canis lupus familiaris
Source: Gene Ontology annotations
Aspect: cellular component
Evidence codes: IBA biological aspect of ancestor; IEA electronic annotation

A heterodimer associated with 90S and 66S preribosomes. Predominantly, but not exclusively, nucleolar; involved in ribosomal large subunit biogenesis.

Genes annotated directly (1):
- NOC2L (NOC2 like nucleolar associated transcriptional repressor): part of, IBA; IEA

Identifier: GO:0030690
Parent terms: is a Noc complex; part of 90S preribosome; part of preribosome, large subunit precursor
